# PMC3470785-NIHMS377161-supplement-14.pdf-89-GLI1 GLI1

Organism: Homo sapiens
Source: Enrichr library Rummagene transcription factors
Set type: gene sets mined from supplementary tables of open-access papers
Resource: https://rummagene.com/

Genes (29):
CPSF4, EPB41L3, FOXN2, GAD1, GLRX, GPR143, GRTP1, IGLL1, IGLL5, IL7, IQCC, KDM5D, LMO1, MYOD1, NPAS1, NTF3, POLR3G, PTPN6, RIPOR2, SCAMP1, SEPTIN5, TFE3, TULP1, UMOD, UPK3B,
XK, ZMYM5, ZNF493, ZNF600

Study: PMC3470785
